Organism: Canis lupus familiaris
Source: Gene Ontology annotations
Aspect: biological process
Evidence codes: IBA biological aspect of ancestor; IEA electronic annotation

Genes annotated directly (1):
- CLINT1 (clathrin interactor 1): involved in, IBA

Genes annotated directly: involved in, IBA; IEA (4):
CLTC, FCHO2, HIP1, HIP1R

Genes annotated directly: involved in, IEA (11):
CALY CLTA FCHO1 GAK GAS7 NSG1 NSG2 PICALM SGIP1 SNAP91 SYNJ2

GO term: clathrin coat assembly
The process that results in the assembly of clathrin triskelia into the ordered structure known as a clathrin cage.
Identifier: GO:0048268
Synonyms: clathrin cage assembly
Parent terms: is a protein-containing complex assembly
